microRNA set: NFAT5
Species: Homo sapiens
Database: miEAA, NPInter mature

microRNAs (51):
hsa-miR-1-3p, hsa-miR-103a-2-5p, hsa-miR-106a-3p, hsa-miR-106b-3p, hsa-miR-107, hsa-miR-134-5p, hsa-miR-140-3p, hsa-miR-141-3p, hsa-miR-143-3p, hsa-miR-147a, hsa-miR-155-3p, hsa-miR-17-3p, hsa-miR-186-3p, hsa-miR-190a-5p, hsa-miR-200a-5p, hsa-miR-2054, hsa-miR-206, hsa-miR-20a-3p, hsa-miR-20b-3p, hsa-miR-29a-3p, hsa-miR-29b-2-5p, hsa-miR-29c-3p, hsa-miR-300, hsa-miR-3174, hsa-miR-340-3p,
hsa-miR-3529-5p, hsa-miR-370-3p, hsa-miR-374a-3p, hsa-miR-374b-3p, hsa-miR-379-3p, hsa-miR-381-3p, hsa-miR-410-3p, hsa-miR-429, hsa-miR-4328, hsa-miR-450a-1-3p, hsa-miR-452-3p, hsa-miR-4770, hsa-miR-513a-3p, hsa-miR-519a-3p, hsa-miR-519b-3p, hsa-miR-519c-3p, hsa-miR-519d-3p, hsa-miR-526b-3p, hsa-miR-590-3p, hsa-miR-6088, hsa-miR-613, hsa-miR-644a, hsa-miR-652-3p, hsa-miR-6893-3p, hsa-miR-877-3p,
hsa-miR-93-3p
